Gene set: decreased bone strength
Species: Mus musculus (genes given as human orthologs)
Database: Harmonizome dataset MPO Gene-Phenotype Associations
Description: reduced ability of bone to endure the application of force without yielding or breaking (Mammalian Phenotype Ontology, MP_0004991)
Link: http://www.informatics.jax.org/searches/Phat.cgi?id=MP:0004991
Set type: phenotype
Association: gene-phenotype associations from phenotyping studies of knockout mice
Measurement: association by various assays depending on phenotype

Genes (20):
- NCOR2 (nuclear receptor corepressor 2)
- CALCB (calcitonin related polypeptide beta)
- COL1A2 (collagen type I alpha 2 chain)
- CADM1 (cell adhesion molecule 1)
- CLDN18 (claudin 18)
- WNT16 (Wnt family member 16)
- FZD9 (frizzled class receptor 9)
- IL10 (interleukin 10)
- KLF10 (KLF transcription factor 10)
- GJA1 (gap junction protein alpha 1)
- EBF2 (EBF transcription factor 2)
- CHAD (chondroadherin)
- BBX (BBX high mobility group box domain containing)
- INPP5D (inositol polyphosphate-5-phosphatase D)
- ISG15 (ISG15 ubiquitin like modifier)
- MIGA2 (mitoguardin 2)
- CSF1R (colony stimulating factor 1 receptor)
- ESR1 (estrogen receptor 1)
- ID1 (inhibitor of DNA binding 1)
- COL12A1 (collagen type XII alpha 1 chain)
